Organism: Rattus norvegicus
Source: miEAA, miRBase Seed family mature

microRNAs (1):
rno-miR-3102

microRNA set: UCUACUC
